# BIOCARTA_MCALPAIN_PATHWAY

Organism: Homo sapiens
Source: MSigDB 2026.2.Hs, BioCarta pathways

mCalpain and friends in Cell motility. The mammalian calpain gene family currently contains 13 distinct large subunit products most of which complex with one of two smaller 30kDa subunits. ( An excellent introduction to the calpain family can be found on a web site created by Valery Thompson http://ag.arizona.edu/calpains/index.html ) One of the most carefully studied functions of the calpains is the regulation of integrin-mediated cell migration. Calpains digests the links between the actin cytoskeleton and several focal adhesion complex proteins; talin, paxillin and focal adhesion kinase. The release from the focal adhesion complex facilitates migration. Calpestatin is an inhibitor expressed in most cells. Calpestatin binds the four inhibitory domains of calpain. Release from calpestatin does not activate calpain. Activation requires additional signaling, coactivators and an appropriate calcium concentration. During cell migration calpain1 (mu-calpain) acts at the leading edge as a response to integrin signals or calcium fluxuations due to the stretch activated calcium channels. Calpain1 cleaves the target proteins, talin, exzrin, paxillin and the cytoplasmic tail of the integrins B1(a) and B3(b) to release the adhesion and form new adhesions. Calpain2 (M-calpain) is believed to be membrane bound and functions at the trailing edge of the migrating cell to cleave the integrins in response to growth factor receptor signals. PKA functions to down regulate or inhibit calpain2. Disease related notes: In Alzheimers disease, amyloid peptides interfere with calpain activity causing a mislocalization of cdk5. Deregulated cdk5 hyperphosphorylates tau promoting cell death in neurons. Mutations in the muscle specific calpain p94 lead to Limb Girdle muscular dystrophy 2A (LGMD2A). Over activity of calpains due to elevated calcium leads to tissue damage in the heart and brain

Members (19):
CAPNS1, ACTA1, PRKACG, CXCR3, HRAS, CAPN2, PRKAR2A, TLN1, ITGB1, MYL2, PRKAR2B, CAPNS2, PRKACB, EGF, CAPN1, PRKAR1A, PRKAR1B, EZR, EGFR
